Compound: NALOXONE HYDROCHLORIDE
Species: Homo sapiens
Database: DGIdb

Targets (14):
- NTF3 (neurotrophin 3): NCI
- GRP (gastrin releasing peptide): NCI
- PRL (prolactin): NCI
- ADCYAP1R1 (ADCYAP receptor type I): NCI
- COMT (catechol-O-methyltransferase): PharmGKB
- EHMT2 (euchromatic histone lysine methyltransferase 2): DTC
- OPRM1 (opioid receptor mu 1): inhibitor; ChEMBL, DTC, GuideToPharmacology, PharmGKB, TEND, TdgClinicalTrial
- OPRD1 (opioid receptor delta 1): inhibitor; ChEMBL, DTC, GuideToPharmacology, TEND, TdgClinicalTrial
- CRH (corticotropin releasing hormone): NCI
- RARA (retinoic acid receptor alpha): NCI
- OPRK1 (opioid receptor kappa 1): inhibitor; ChEMBL, DTC, GuideToPharmacology, TdgClinicalTrial
- BDNF (brain derived neurotrophic factor): NCI
- ANPEP (alanyl aminopeptidase, membrane): NCI
- OPN4 (opsin 4): TTD
